Organism: Danio rerio
Source: Gene Ontology annotations
Aspect: molecular function
Evidence codes: IDA direct assay

Genes annotated directly (2):
- cryaa (crystallin, alpha A): enables, IDA PMID:15692462; IDA PMID:22479631
- cryabb (crystallin, alpha B, b): enables, IDA PMID:16420472

GO term: unfolded protein holdase activity
A protein carrier activity that binds to a protein in an unfolded state and escorts it to an acceptor molecule or to a specific location. The unfolded protein carrier prevents aggregation of the target protein while its being delivers to its final destination.
Identifier: GO:0140309
Synonyms: holdase; holdase-carrier chaperone; unfolded protein carrier activity
Parent terms: is a protein carrier activity
